# myopia, high, with cataract and vitreoretinal degeneration

Organism: Homo sapiens
Source: GenCC gene-disease validity submissions

Genes (1):
- P3H2 (prolyl 3-hydroxylase 2): moderate (autosomal recessive, Ambry Genetics); strong (autosomal recessive, G2P) PMID:21885030 PMID:24172257; strong (autosomal recessive, PanelApp Australia) PMID:21885030 PMID:24172257

Identifier: MONDO:0013670
